# utilization of carbon source: decreased (fructose)

Organism: Candida albicans SC5314
Source: Candida Genome Database phenotype annotations

Genes whose perturbation gives this phenotype (3):
- HGT4 (glucose sensor): null, homozygous diploid, classical genetics PMID:17030998
- HXK2 (hexokinase 2): null, homozygous diploid, classical genetics PMID:32612591; null, homozygous diploid, classical genetics PMID:30858840
- KRE9 (Kre9p): null, homozygous diploid, classical genetics PMID:9707560

Parent terms: is a utilization of carbon source: decreased
